Organism: Rattus norvegicus
Source: Gene Ontology annotations
Aspect: biological process
Evidence codes: IEA electronic annotation; ISO sequence orthology; ISS sequence or structural similarity

Genes annotated directly (1):
- Gtf2b: involved in, ISS; IEA; ISO

Further genes annotated to more specific terms (4):
- Ccnt2 (cyclin T2)
- Dhx9 (DExH-box helicase 9)
- Mon1b (MON1 vesicular trafficking associated B)
- Usf1

GO term: viral transcription
The process by which a viral genome, or part of a viral genome, is transcribed within the host cell.
Identifier: GO:0019083
Parent terms: is a viral process; part of viral gene expression
Child terms with annotated genes: early viral transcription (2); late viral transcription (3); DNA-templated viral transcription (1)
